Organism: Homo sapiens
Source: Enrichr library DepMap CRISPR GeneDependency CellLines 2023
Set type: genes whose CRISPR knockout reduces the fitness of a cancer cell line
Resource: https://depmap.org/

Genes (513):
AARS2, ACAP2, ACOX1, ACTR3C, ADAMTS10, ADAT3, ADRM1, AIFM1, ALG5, ALG8, AMY2A, ANKRD49, ANXA8L1, AQP7, ARF6, ARHGAP11A, ARHGEF5, ARHGEF7, ARMC5, ARPC2, ASCC3, ASH2L, ATP23, ATP5ME, ATP5MK,
ATP6V0A1, ATP6V0E1, ATXN10, ATXN7L3, AURKAIP1, BARD1, BCS1L, BET1, BIRC6, BLM, BLTP2, BNIP2, BNIP3, BOLA3, BRAT1, BRCA1, BRK1, BTBD7, C18ORF21, C1QBP, C2orf76, C9orf78, CAB39, CAPRIN1, CASC3,
CCDC12, CCDC137, CCDC51, CCNC, CCP110, CD276, CDC25B, CDK5RAP2, CDK6, CDK8, CEP135, CEP43, CEP55, CEP85, CEP97, CFDP1, CHP1, CIRSR, CIT, CKAP2, CKAP2L, CKS2, CLK2, CLPB, CMC1,
CNOT9, COA3, COA5, COA6, COA7, COASY, COG2, COX11, COX19, COX5B, COX6B1, COX8A, CPAMD8, CRIPT, CS, CSH2, CTC1, CUL2, CXXC1, CYB5B, CYB5R4, CYC1, CYFIP1, DDA1, DDI2,
DEPDC1, DHX30, DIP2B, DMRTC2, DNAJA1, DNAJB6, DNLZ, DOLPP1, DPH1, DPM1, DPM3, DPY30, DROSHA, DYNC1LI2, EAF1, EDF1, EEF1A1, EFR3A, EGFR, EIF4E2, ELOF1, EMC1, ENO1, EPC1, ERCC6L,
ESCO2, FAM120A, FAM229A, FARS2, FASTKD5, FCGR1A, FERMT1, FLII, FOXK1, FUBP1, FZR1, GAGE12H, GATC, GCN1, GET1, GFM1, GFM2, GLMN, GMNN, GOLGA6B, GOLT1B, GPATCH1, GSTT2B, H1-2, H2AC7,
H2AC8, H2BC14, H3C11, H3C3, H3C4, H4C4, H4C5, HAPSTR1, HARS2, HAX1, HECTD1, HEMK2, HEXIM1, HIKESHI, HNRNPA2B1, HNRNPD, HSD17B10, HSD17B12, HSF1, HSP90AB1, HSPA13, HTRA2, ICE2, IDH3A, ILK,
IMMT, INTS10, INTS15, INTS4, IRF2, ISCA1, JMJD6, JUNB, KATNB1, KDM1A, KDM8, KIF14, KIFBP, KLHL11, KMT5B, KRAS, KRT33A, KRTAP4-3, KRTAP4-8, KRTAP4-9, LAGE3, LAMTOR4, LARP7, LARS2, LCE1F,
LCE2C, LCMT1, LGALS7B, LLPH, LUC7L2, MARCHF5, MATR3, MBTD1, MCCD1, MCMBP, MEAF6, MED10, MED19, MED24, MED25, MED7, METTL1, METTL15, METTL17, METTL23, MGAT1, MICOS10, MIDN, MIX23, MMGT1,
MPDU1, MRE11, MRPL1, MRPL11, MRPL12, MRPL14, MRPL15, MRPL16, MRPL17, MRPL18, MRPL19, MRPL2, MRPL20, MRPL23, MRPL24, MRPL28, MRPL3, MRPL40, MRPL42, MRPL44, MRPL46, MRPL47, MRPL48, MRPL50, MRPL51,
MRPL54, MRPL58, MRPL9, MRPS18B, MRPS2, MRPS25, MRPS26, MRPS27, MRPS28, MRPS30, MRPS31, MRPS33, MRPS35, MRPS6, MRPS7, MRPS9, MSL1, MT2A, MUC20, MYSM1, NAA30, NAA35, NARS2, NASP, NCOA4,
NDE1, NDUFA13, NDUFA2, NDUFA6, NDUFAF7, NDUFB1, NDUFB5, NDUFB8, NEMF, NFRKB, NGLY1, NGRN, NONO, NPEPPS, NPM1, NR2C2, NR2C2AP, NSMCE1, NSMCE2, NSMCE4A, NSRP1, NSUN5, NXT1, OLA1, OR10A4,
OR2C3, OR2T2, OR4B1, OR4K1, OR4N2, ORC3, OST4, OTUD5, PARL, PARS2, PCM1, PCNT, PDCD5, PDCL3, PDSS1, PFDN4, PIGH, PIK3CA, PIK3R2, PIK3R4, PITRM1, PLAA, PMM2, PNISR, PNKP,
POLE3, POLG2, POLR1G, POLR2M, POLR3D, POT1, PPME1, PPP1CC, PPP2R2A, PPP6C, PRAMEF18, PRCC, PRDM10, PRKRIP1, PROCA1, PRORP, PRPF39, PRRC2A, PSME3, PTGES3, PTK2, PTMS, PTP4A1, PTRH2, PXN,
QRSL1, RAB35, RAB7A, RABIF, RABL2A, RAPGEF1, RARS2, RBM15, RBSN, REV3L, RFWD3, RICTOR, RMI2, RMND5A, RNASEK, RNF40, ROPN1, RPL13A, RPL15, RPL21, RPL22L1, RPL23A, RPL35A, RPL36A, RPL6,
RPL7L1, RPP25L, RPRD1B, RPS10, RPS2, RPSA, RRAGA, RRAGC, RRN3, RSRC2, RTRAF, RTTN, SCAF1, SEPSECS, SETD2, SETD5, SHLD2, SIGLEC11, SLC25A26, SLC25A5, SLC2A1, SLC35B2, SLC39A10, SLIRP, SMG1,
SMIM7, SNAP29, SNRNP48, SNRPA, SNRPD3, SPAG5, SPNS1, SPRR1B, SREBF1, SSBP1, SSX5, STAG2, STAMBP, STARD7, STN1, STT3A, STX4, SVBP, TADA2A, TADA3, TAF1D, TAPT1, TBL1XR1, TCERG1, TEFM,
TENT4B, TFG, TGFBRAP1, THAP7, TIAL1, TIGD1, TIMM17A, TIMM50, TIMM8A, TIPARP, TIPRL, TLCD1, TLN1, TMEM167A, TMEM242, TMEM41B, TNPO1, TOR2A, TOX4, TP63, TPRKB, TRMT6, TRNAU1AP, TRUB2, TSC22D2,
TSEN34, TSFM, TSLIG3B, TSR3, TUBB4B, TUBD1, TUBE1, TUFM, TWF1, TXNRD1, UBA5, UBA6, UBC, UBE2G1, UBE2H, UBE2S, UBE2V1, UBR5, UFC1, UFL1, UFM1, UGP2, UQCR11, UQCRB, UQCRQ,
USE1, USP14, USP15, USP18, UTP14A, VCF2, VEZT, VMA21, VPS16, VPS26A, VPS29, VPS36, VPS39, VPS45, VPS52, VPS53, VPS54, WAC, WAPL, WARS2, WASHC3, WDR26, WDR36, WDR70, WDR73,
XRCC2, YME1L1, ZC3HC1, ZCCHC7, ZDHHC11, ZFP36L2, ZNF143, ZNF417, ZNF486, ZNF587, ZNFX1, ZNHIT1, ZNRD2

Gene set: CAL-33
